Cell type: Adipose-derived stromal cell, Visceral adipose tissue
Species: Homo sapiens
Database: CellMarker 2.0
Cell Ontology: CL:0000499
Papers: Identification of specific cell-surface markers of adipose-derived stem cells from subcutaneous and visceral fat depots. Stem cell reports 2014 (PMID 24527391)
Tissue: Visceral adipose tissue
Condition: normal

Marker genes (2):
- CD200 (CD200 molecule): experiment (PMID 24527391)
- F3 (coagulation factor III, tissue factor): reported as CD142; experiment (PMID 24527391)
